GO term: positive regulation of matrix metallopeptidase secretion
Species: Macaca mulatta
Database: Gene Ontology annotations
Description: Any process that activates or increases the frequency, rate or extent of matrix metallopeptidase secretion.
Identifier: GO:1904466
Synonyms: positive regulation of MMP secretion; up regulation of matrix metallopeptidase secretion; up regulation of MMP secretion; up-regulation of matrix metallopeptidase secretion; up-regulation of MMP secretion; upregulation of matrix metallopeptidase secretion
Parent terms: is a positive regulation of protein secretion; is a regulation of matrix metallopeptidase secretion
Regulates: positively regulates matrix metallopeptidase secretion
Aspect: biological process
Evidence codes: IEA electronic annotation

Genes annotated directly (2):
- TLR2 (toll like receptor 2): involved in, IEA
- TLR4 (toll like receptor 4): involved in, IEA
